# TG(24:0/22:4(7Z,10Z,13Z,16Z)/22:5(7Z,10Z,13Z,16Z,19Z))

Organism: Homo sapiens
Source: Harmonizome dataset HMDB Metabolites of Enzymes
Set type: metabolite
Association: protein-metabolite associations by manual literature curation
Measurement: association by literature curation

Genes (34):
- APOA1 (apolipoprotein A1)
- APOA4 (apolipoprotein A4)
- APOA5 (apolipoprotein A5)
- APOB (apolipoprotein B)
- APOC3 (apolipoprotein C3)
- APOE (apolipoprotein E)
- CD36 (CD36 molecule (CD36 blood group))
- CEL (carboxyl ester lipase)
- CES1 (carboxylesterase 1)
- CETP (cholesteryl ester transfer protein)
- CPT1A (carnitine palmitoyltransferase 1A)
- CPT1B (carnitine palmitoyltransferase 1B)
- CPT2 (carnitine palmitoyltransferase 2)
- DGAT1 (diacylglycerol O-acyltransferase 1)
- DGAT2 (diacylglycerol O-acyltransferase 2)
- LIPA (lipase A, lysosomal acid type)
- LIPC (lipase C, hepatic type)
- LIPE (lipase E, hormone sensitive type)
- LIPF (lipase F, gastric type)
- LIPG (lipase G, endothelial type)
- LPL (lipoprotein lipase)
- MGLL (monoglyceride lipase)
- MOGAT1 (monoacylglycerol O-acyltransferase 1)
- MOGAT2 (monoacylglycerol O-acyltransferase 2)
- MOGAT3 (monoacylglycerol O-acyltransferase 3)
- MTTP (microsomal triglyceride transfer protein)
- P4HB (prolyl 4-hydroxylase subunit beta)
- PLB1 (phospholipase B1)
- PNLIP (pancreatic lipase)
- PNLIPRP1 (pancreatic lipase related protein 1)
- PNLIPRP2 (pancreatic lipase related protein 2 (gene/pseudogene))
- PNPLA3 (patatin like domain 3, 1-acylglycerol-3-phosphate O-acyltransferase)
- PNPLA4 (patatin like domain 4, phospholipase and triacylglycerol lipase)
- SLC27A1 (solute carrier family 27 member 1)

Link: http://www.hmdb.ca/metabolites/HMDB47530
